Pseudomonas phage phiKMV: curated Gene Ontology annotations
Source: UniProt-GOA
Evidence codes: EXP inferred from experiment; IDA direct assay; IGI genetic interaction; ISS sequence or structural similarity

DNA-templated viral transcription (biological process, GO:0039695)
- gp26 (DNA-directed RNA polymerase): involved in, ISS

symbiont entry into host (biological process, GO:0044409)
- gp36 (Peptidoglycan hydrolase gp36): involved in, IDA PMID:16847574

5'-3' RNA polymerase activity (molecular function, GO:0034062)
- gp26: enables, ISS

lysozyme activity (molecular function, GO:0003796)
- 45 (SAR-endolysin): enables, EXP PMID:21687532

pore-forming activity (molecular function, GO:0140911)
- 44 (Holin): enables, IGI with UniProtKB:P03705 PMID:21687532

host cell plasma membrane (cellular component, GO:0020002)
- 44: located in, ISS
